# Chromosome 12 12p trisomy

Organism: Homo sapiens
Source: Enrichr library Rare Diseases GeneRIF ARCHS4 Predictions
Set type: genes associated with a disease
Resource: https://www.ncbi.nlm.nih.gov/gene/about-generif

Genes (200):
ABCA7, ABHD17A, ABTB1, ACTR2, ADAM8, ADCY7, ADGRE5, AKNA, ALOX5, AOAH, AP5B1, APBB1IP, APOBR, ARAP1, ARHGAP27, ARHGAP30, ARHGAP4, ARHGAP45, ARHGAP9, ARHGEF1, ARHGEF18, ARHGEF2, ARRB2, ATG16L2, ATP2A3,
C11orf21, CCDC88B, CCR1, CD300LB, CD4, CD7, CDC42SE1, CFP, CHST15, CORO1A, COTL1, CSF2RB, CSK, CTDSP1, CTSS, CYBB, CYTH1, CYTH4, DENND1C, DENND3, DENND4B, DOCK2, DOCK8, EFHD2, EHBP1L1,
ELF4, EML3, ETS1, EVI2B, EVL, FAM53B, FCGR3A, FCN1, FGD3, FGR, FMNL1, GAK, GLT1D1, GMIP, GNAI2, GPSM3, GRK2, GRK6, HCK, HCLS1, HK3, HLA-A, HLA-B, HLA-C, HLA-E,
IGF2R, IKZF1, IL10RA, IL17RA, IL6R, INPP4A, INPP5D, IQSEC1, ISY1-RAB43, ITGAX, KCNAB2, KDM2A, KLF13, LAPTM5, LCP1, LFNG, LILRA1, LILRB3, LRCH4, LRRC25, LSP1, LYN, MAN2B1, MAP3K3, MCL1,
MGAT1, MLLT6, MOB3A, MPEG1, MSN, MYH9, MYO1F, MYO1G, MYO9B, NADK, NBEAL2, NCF1, NCF1B, NCF2, NCKAP1L, NFAM1, NLRC5, NLRP1, NOD2, NRROS, OSCAR, PACS1, PARVG, PBX2, PBXIP1,
PIK3CD, PIK3R5, PLCB2, PLEKHO2, PNPLA6, PPM1M, PPP1R18, PPP1R9B, PPP6R1, PREX1, PRKCD, PSD4, PSTPIP1, PTK2B, PTPN6, PTPRC, PTPRE, RAC2, RAPGEF1, RASA3, RASAL3, RASGRP2, RASSF2, RASSF5, RELT,
RGS14, RIN3, RIPOR2, RNF166, RPS6KA1, RUNX3, RXRA, SASH3, SBF1, SBNO2, SELPLG, SEMA4A, SEPTIN9, SH3BP1, SIGLEC9, SIPA1, SIRPA, SIRPB1, SLC12A6, SMAP2, SNX20, SPI1, SSH2, STAT5B, STAT6,
STK10, SUN2, TBC1D2B, TCIRG1, TEP1, TGFB1, TGOLN2, THEMIS2, TLN1, TLR8, TMC6, TMC8, TMEM127, TNFRSF1B, TRAPPC10, TRAPPC14, TXNIP, TYK2, VASP, VSIR, WAS, WDFY4, WIPF1, XPO6, ZDHHC18
